nuclear senile cataract
Rattus norvegicus, Alliance of Genome Resources disease annotations

A senile cataract that is characterized by opacification of the lens nucleus and caused by changes related to aging.

Identifier: DOID:13963
Synonyms: senile nuclear sclerosis
Parent terms: is a senile cataract
Evidence codes: IEA electronic annotation

Associated genes (1):
- Fto (FTO, alpha-ketoglutarate dependent dioxygenase): implicated via orthology, IEA based on FTO (Hsa)
